Spontaneous Neoplasm Regression
Rattus norvegicus, Rat Genome Database disease ontology annotations

Disappearance of a neoplasm or neoplastic state without the intervention of therapy.

Identifier: DOID:9002689
Synonyms: Spontaneous Neoplasm Remission
Parent terms: is a Neoplastic Processes
Evidence codes: ISO sequence orthology

Genes annotated directly (2):
- Tgfb1 (transforming growth factor, beta 1): ISO from CTD PMID:11594583
- Tnfsf8 (TNF superfamily member 8): ISO from CTD PMID:11594583
